Gene set: MP_ENHANCED_FERTILITY
Species: Mus musculus
Database: MSigDB 2026.2.Mm, Mammalian Phenotype Ontology
Description: increased physiological ability to produce live offspring
Exact source: MP:0010143

Members (22):
Anxa7, Aqp8, Cd46, Cebpa, Chst8, Col1a1, Eif2ak4, Fes, Gpr149, Inha, Mir378b, Mir505, Muc16, Npffr1, Npffr2, Npy1r, Oprk1, Pramel1, Ptk2b, Rbm44, Sfrp4, Tgfbr3l
